Gene set: GTEx SmallIntestine 20-29 vs 30-39
Species: Homo sapiens
Database: Enrichr library GTEx Aging Signatures 2021
Set type: genes differentially expressed between older and younger samples
Resource: https://gtexportal.org/

Up-regulated or higher (250):
LINC02303, PRKAR1B-AS2, DMRT2, EPPK1, CICP27, DDTP1, LRRC37A5P, LOC441907, CYP4A11, LOC102546299, PHB1P5, FAM133EP, CPO, REN, LINC01987, LOC105374312, ACE2-DT, SLFNL1-AS1, RPL7AP21, OR52H2P, NPAP1P6, HNRNPA1P33, ASB15, MTCO1P53, UGT1A4,
OR2L1P, MMP20, APOB, DEFB131A, GPR153, CFAP47, TMEM252, LOC442497, LSP1P2, CCDC198, CPS1-IT1, CYP3A43, OPRM1, KIZ-AS1, LINC01606, FADS6, ABCB5, FEM1AP2, SEPTIN7P11, NECAP1P2, LOC100131635, RPS15AP36, NCBP2L, DANT2, TAF1L,
B3GNT6, LOC101928251, TRPM8, VN1R51P, MTCO1P28, LRRC14B, XPNPEP2, CHST6, MTND1P23, ZPLD2P, RN7SL116P, LINC00488, HTD2, SFTPC, PTCHD4, TTC3-AS1, CCNG1P1, LOC103171574, EGFR-AS1, CACNA1C-AS4, SNTG1, ADGRF5P1, HDAC1P2, LOC646666, RPL5P5,
PKD1P5, MTCO1P22, SUSD2, SULT1C3, BEST4, STOML3, LENEP, NPHS2, RPL13AP2, STBD1, LOC100420048, RN7SL487P, SLC2A14, CYP3A4, RN7SKP127, GCSIR, OTOP2, MLIP, LINC00319, AKAIN1, OR6L2P, LOC101927026, U2AF1, FAM95B1, MTND4P24,
LINC00330, SULT2A1, FANCD2P2, RPS10P11, MKRN7P, CYP2C58P, LINC01687, PPIAP38, TMPRSS7, MTND1P8, CYP3A7, EPHA5-AS1, OR51B4, NPPB, ANKRD20A11P, LINC00365, P2RY4, SLC25A34-AS1, LINC02000, USP2, LLPH-DT, LINC01635, ZBTB16, SMIM2, KRT18P31,
THNSL2, MARK3P1, KCNG4, IGFL3, TGFBR3L, LOC107984399, UMODL1-AS1, RPS27AP2, OPRK1, FABP5P3, KRT8P31, PKD1P2, XKRX, TAS2R38, CFAP65, RPL7AP19, IQUB, SMIM2-IT1, SLC5A4, MTCO3P22, OR3A2, F2, PARP4P1, BEST2, LINC01291,
GUCA2B, ARG2, TRPC5OS, CLUHP6, WNT9B, XIST, GPR12, ANGPTL5, ST8SIA2, CYCSP52, FAM99B, NANOGP8, USH1G, CUBN, IER3-AS1, CYP1A1, CRPPA-AS1, MYO5BP2, LOC101927136, APOA1, RPL6P1, LOC100419356, LOC101928596, OR7E85P, ENPP7P12,
AGBL5-AS1, NPHP3-AS1, LOC100289350, PHC2-AS1, RPL23P3, SH3TC2-DT, APOC3, CNEP1R1P1, RNA5SP78, APOA5, ANKRD20A2P, OR7E117P, UPK1A-AS1, LINC02029, CH507-42P11.6, AHCYP2, LINC02679, RPL19P8, ITIH6, LOC100130449, RNU6-882P, FER1L6, LCN15, RPL23AP87, MTND4P14,
NAT16, PNLIPRP3, VWFP1, CRIPTO3, RFPL4AP4, MTATP8P1, PDE9A, LINC01139, LOC101928401, HAO2-IT1, MYBPC1, LOC101929718, ATP11AUN, FAM131C, CES1P1, UPK1B, NUDT16, LINC02490, RN7SL44P, CLDN8, ENPP7P8, CRB1, LOC285804, ADGRF1, CCT5P1,
VNN1, LINC00504, TUBB8P2, GOLGA8O, LINC02181, ZG16, LRRC3C, LOC100130548, LINC01954, RPS10P2, TDRD12, AGAP1-IT1, BTBD10P1, AQP12A, CTNNA1-AS1, RPTN, PSME2P4, ENPP7P14, FGG, RNY3P16, APOA4, XXYLT1-AS1, ANKRD62, PIGZ, LRAT

Down-regulated or lower (250):
ADAMDEC1, ADAMTS18, ADGRE3, ALPK2, ANKRD34B, ANKRD36BP2, AQP9, ARHGAP36, ARMH2, ARMS2, ASF1B, AURKB, BCL2A1, BIRC5, BOD1L2, BUB1, BUB1B, C12orf42, C22orf31, CCL13, CCL17, CCL18, CCL19, CCL20, CCL22,
CCL24, CCR3, CD19, CD1A, CD1C, CD207, CD24, CD5L, CD79A, CDC20, CDC25C, CDC45, CENPU, CETP, CFHR1, CFHR3, CHI3L2, CHST4, CLC, CLEC17A, CLEC4D, CLEC4G, CLEC4M, CLEC4OP, CNR2,
COL6A5, CR2, CROCC2, CSN3, CSTA, CXCL1, CXCL10, CXCL11, CXCL13, CXCL14, CXCL5, CXCL6, CXCL8, CXCL9, CXCR1, CXCR2, DDX3Y, DEFA5, DEFA6, DERL3, DLGAP5, DNASE1L3, DTL, DUOX2, DUOXA2,
E2F2, E2F8, EDAR, EIF1AY, EXO1, FAM30A, FCAMR, FCER2, FCGR3B, FCN1, FCRL1, FCRL2, FCRL3, FCRL4, FCRL5, FCRLA, FDCSP, FGF4, FPR2, G0S2, GJB4, GNG13, GPR84, GPS2P1, GPX2,
H1-5, H2BC17, H4C3, HCAR3, HJURP, HLA-DPB2, HLA-DQA2, HLA-DQB2, HMMR, ICOS, IDO1, IDO2, IFNG, IL17REL, IL22RA2, IL24, IL36A, IL37, IL4I1, IL6, ITLN2, JCHAIN, KDM5D, KIF18B, KIF25-AS1,
KLK13, KRT24, KRT4, LAMP3, LARGE2, LCE2C, LINC00221, LINC00487, LINC00519, LINC00996, LINC01163, LINC01215, LINC01700, LINC01993, LINC02099, LINC02395, LINC02470, LIPF, LOC101927636, LOC102724594, LOC401913, LRRIQ1, LTA, LTB, LTF,
LUCAT1, MAS1L, MCM10, MDS2, MELK, MIR4432HG, MKI67, MMP1, MMP10, MMP12, MMP3, MMP9, MS4A1, MTDHP4, MUC5B, MYB, MYBL2, MZB1, NCAPG, NEK2, NETO1, NKX6-3, NLRP12, NPHS1, NPPC,
NUF2, OLFM4, PAX5, PBK, PCDH11Y, PCLAF, PDE6G, PGA3, PGA5, PGC, PKMYT1, PLA2G2D, PNPLA3, POU2AF1, PPDPFL, PRKY, PRM1, PRSS2, PRSS33, PTTG1, RAET1K, REG3A, RPS3AP53, RPS4Y1, RRM2,
RTKN2, S100A12, SAILR, SELE, SELL, SERPINA11, SERPINA9, SERPINB2, SIK1, SIRPG, SIT1, SKA1, SKA3, SLAMF7, SLC22A31, SLC6A14, SLCO1A2, SPIB, SPIC, SSTR3, SULT1E1, TCL1A, TDO2, TEX11, TIFAB,
TIMD4, TKTL2, TLR10, TMEM213, TMPOP2, TMPRSS11B, TNFRSF13C, TNFRSF17, TNFRSF9, TNFSF11, TPX2, TREML1, TREML2, TREML3P, TTK, TXLNGY, UBD, UBE2C, UICLM, USP9Y, VNN2, VSTM1, WNT10A, WNT7A, ZFY
